Organism: Homo sapiens
Source: Harmonizome dataset CCLE Cell Line Gene CNV Profiles (part 2 of 2)
Set type: cell line
Association: gene-cell line associations by copy number variation of gene across cell lines
Measurement: copy number variation by microarray

High copy number, continued:
DNAJC4, SLC22A12, SLC22A11, STIP1, GLB1L2, DCLK2, RNF10, MAP9, NPY2R, LRRC36, TTC29, MIR548T, CTRB2, ATL3, TMEM132C, MMAA, C4orf51, OR5D13, PPEF2, B9D1, MIR1180, MFAP4, MAPK7, LDHD, ZFP1,
SPTSSA, SNORD111, OR5D18, OR5D14, OR5L1, SNORD111B, COG4, FNIP2, CPE, TRIM51HP, RNU6-34P, RNU6-33P, TBC1D9, TRIM48, OR4A16, CCDC60, TMEM144, FA2H, MLKL, RFWD3, EDNRA, VAT1L, MIR613, GPR19, LOC340017,
SMG1P7, NRAV, GATC, SRSF9, COQ5, DYNLL1, WDR59, LOC340107, FGG, FGA, FGB, NOAZFP, MARK2, RCOR2, GUCY1B1, TDO2, ASIC5, BLTP3B, SF3B3, ABCE1, ANAPC10, C4orf46, ETFDH, SPMIP2, MIR3688-1,
MIR3688-2, OR5T2, ZNRF1, RNF150, RAPGEF2, NRXN2, LRAT, RBM46, CFDP1, DCHS2, TMEM184C, PPID, CTRB1, CABS1, MIR4799, SF1, PYGM, SLC25A21-AS1, MIR4503, UCP1, MIR1471, COPS7B, NPPC, PDE6D, PTMA,
NCOR2, FOLH1, BCAR1, OR5J2, EAPP, PLRG1, SFRP2, OTUD4, OR5D16, RNF175, TLR2, ARMC9, B3GNT7, MIR4777, SMAD1, MIR1972-2, MIR1972-1, LINC01252, ARFIP1, ELMOD2, DUSP16, MACROD1, APOLD1, DDX47, MIR614,
LOC100506314, GPRC5D, HTR7P1, NAA40, MON1B, ANXA2P1, MND1, MARCHF1, FHDC1, MIR3680-1, MIR3680-2, LINC00471, NUCLEOLIN, NMUR1, SNORD82, SNORA75, SNORD20, CREBL2, TRIM64C, GRIA2, CFL2, BAZ1A, TRIM51, TIGD4, TMEM131L,
MIR3140, IGBP1P1, TMEM154, FAM234B, GSG1, TRIM2, REREP3, RXFP1, EVL, DEGS2, PRB3, OR5AS1, OR8H3, SCOC-AS1, SCOC, CLGN, OR4N4, MEN1, MAP4K2, ARHGAP10, RPL13AP20, GLRB, HEBP1, PRMT9, RUFY3,
PDXDC2P-NPIPB14P, GATB, LINC01559, ALK, TEX44, BEGAIN, WDR25, PRSS48, SLC25A47, WARS1, SLC25A29, MIR345, YY1, CNTNAP4, LINC00523, DLK1, SNORD113-1, MEG8, SNORD113-2, MIR1185-2, MIR376A2, MIR376A1, MIR1193, MIR1197, MIR376C,
MIR376B, MIR379, SNORD114-31, SNORD114-30, SNORD114-20, SNORD114-1, SNORD114-6, SNORD114-5, SNORD114-4, MIR494, MIR337, MIR136, MIR665, MIR889, MIR411, SNORD114-14, MIR539, MIR493, MIR495, MIR300, MIR381, MIR380, MIR323A, MIR2392, MIR654,
MIR543, MIR758, MIR1185-1, MIR487B, SNORD114-22, SNORD114-23, SNORD114-21, SNORD114-26, SNORD114-27, SNORD114-24, SNORD114-25, SNORD114-28, SNORD114-29, MIR299, MIR433, MIR432, MIR431, SNORD113-9, SNORD113-4, SNORD113-5, SNORD113-6, SNORD113-7, RTL1, MIR329-2, MIR329-1,
SNORD114-8, MIR127, SNORD114-9, SNORD114-3, SNORD114-2, SNORD114-7, SNORD114-19, SNORD114-18, SNORD114-13, SNORD114-12, SNORD114-11, SNORD114-10, SNORD114-17, SNORD114-16, SNORD114-15, MIR770, MEG3, MIR409, MIR485, MIR154, MIR134, MIR410, MIR668, MIR369, MIR541,
MIR412, MIR496, MIR382, MIR323B, MIR656, MIR655, MEG9, MIR487A, MIR377, OR4N3P, OR8J3, OR8K5, MGAT5, OR4M2, GTF2H3, MIR4453HG, MIR4453, SETD3, CCDC85C, CCNK, MGARP, NDUFC1, OR8H2, OR8I2, OPRPN,
COX8A, MGST2, LRP6, AMTN, GPRC5A, UTP3, JCHAIN, ENAM, PAX9, INPP4B, HHIP-AS1, GUCY1A1, CDC42BPG, GRSF1, RAB33B, SETD7, ELF2, OR5I1, NPAS3, OR10AG1, PRB4, USP38, HHIP, DCK, CTSO,
HHIPL1, FHIP1A, MUC7, PPP2R3C, FAM177A1, PRORP, PSMA6, INSM2, NFKBIA, NRCAM, NAA15, MANSC1, LOH12CR2, SNX6, AMBN, EMP1, BRMS1L, PTCSC3, RALGAPA1, SH3D19, SNORD73A, RBFOX3, NKX2-8, NKX2-1, PLPP2,
MOB1B, OR5F1, FBXW7, TMEM132D, OR7E5P, EML1, OR5W2, CYP46A1, TKTL2, NPY5R, NPY1R, TMA16, SH2D3A, GPR108, TRIP10, MORC4, CLECL1, CLEC2A, CLEC2B, CLEC12B, CLEC12A, KLRF2, KLRF1, CD69, CLEC1B,
CLEC2D, KLRB1, LOC374443, GUSBP5, MIR192, MIR194-2, RPS3A, SFTA3, MBIP, GRIN2B, PDGFC, BCL2L14, MIER2, TMEM231, CHST5, SRP54, TAS2R31, PLEKHJ1, SF3A2, MIR1227, AMH, MIR4321, OAZ1, JSRP1, PEAK3,
KLRA1P, MAGOHB, OTUB1, ARL2, SMARCA5, TAS2R19, CLEC1A, CLEC9A, CLEC7A, TAS2R10, TAS2R9, PRH1, PRR4, OLR1, MAMLD1, GPHA2, PPP2R5B, EHD1, GABARAPL1, RPL23AP7, TAS2R8, TAS2R7, PRH2, TAS2R14, TAS2R13,
TAS2R20, TAS2R50, MIR2114, ATF7IP, NAF1, TMEM52B, FREM3, DOT1L, LINGO3, KLRC4, SNX15, ARL2-SNX15, SAC3D1, BATF2, MAJIN, ATG2A, KLRD1, CLEC18C, GYPE, YBX3, SLC12A7, CHEK2P2, H2AJ, H4C16, WBP11,
GUCY2C, IGSF9B, NAALADL1, PLBD1, KLRC1, VAV1, MGST1, TM7SF2, MRPL49, ZNHIT2, FAU, CDCA5, VPS51, ZFPL1, CATSPERH, ART4, C12orf60, SMCO3, RERG, BORCS5, STRAP, MTM1, MTMR1, MIR4330, NFAM1,
HMGB3, CD99L2, ABHD17A, MAML3, SYVN1, BTBD2, ZNF705A, CLEC4A, POU5F1P3, EOLA2-DT, SKP1P2, NDUFA9, DYRK4, AKAP3, LINC00937, ERP27, ARHGDIB, PDE6H, MGP, MIR4324, PTPRO, EPS8, TAS2R43, ETV6, IFFO1,
GAPDH, MRPL51, SCARNA10, NCAPD2, LAG3, PTMS, CD4, ATN1, C12orf57, PTPN6, MIR200C, MIR141, PHB2, SCARNA12, C1RL-AS1, C1RL, RBP5, C1R, EMG1, LPCAT3, C1S, LRRC23, ENO2, ACSM4, SLC25A21,
LMO3, GABRE, MAGEA4, MIR452, CNGA2, FATE1, PRRG3, GPR50, VMA21, CSNK1G2-AS1, PIANP, ADAT3, SCAMP4, COPS7A, SLC4A4, CSNK1G2, VAMP1, GOLGA6L6, CD27, TAPBPL, CD27-AS1, FOXJ2, C3AR1, NECAP1, NANOG,
NANOGNB, CLEC4C, FERRY3, RAD51AP1, KCNA6, GALNT8, FGF6, IZUMO4, AP3D1, CLSTN3, DKKL1, PEX5, CD37, TEAD2, CCNQ, DUSP9, PLEKHG6, TNFRSF1A, TAS2R30, PNCK, SLC6A8

Low copy number (1396):
USE1, PGLS, DDA1, CWH43, ZNF846, MRI1, MUC16, ZNF426, SMR3B, SMR3A, ZNF625, OR1M1, OR7E24, NR2C2AP, UBL5, TMEM161A, NXNL1, ZNF709, ZNF700, GAB4, ANKLE1, ZNF136, ZNF812P, MIR3156-2, OR7G2,
OR7G3, OR7G1, DTWD2, NDUFA13, BABAM1, KANK2, ABHD8, USHBP1, MAPK11, CEP72, POTEC, PIN1, ZNF69, ANKRD30B, NR2F6, SLC27A1, ZNF564, ZNF563, ZNF562, ZNF561, ZNF763, ZNF266, C19orf53, YJU2B, PRPS2,
FBXL12, YJEFN3, ZNF699, GTPBP3, TPTEP1, HAPLN4, ZNF558, ZNF559, ZNF799, HAUS8, ZNF561-AS1, ANKRD62P1-PARP4P3, ZNF44, MEF2B, CACNA1A, MBD3L1, IL17RA, BORCS8, NIBAN3, OCEL1, CILP2, HSFY1P1, TSSK6, PLVAP, BORCS8-MEF2B,
NCAN, ZNF177, ZNF433, TM6SF2, ZSWIM4, CCT8L2, ZNF20, MRPL34, RFXANK, MVB12A, OR7D2, OR7D4, BST2, ZNF442, XKR3, ZNF559-ZNF177, ANO8, ZNF625-ZNF20, LOC644669, ZFR2, ARMC6, CTNNA2, SLC25A42, MAU2, SUGP1,
DENND6B, PLXNB2, AKT2, OLFM2, PPP6R2, ZNF682, ZNF506, ZNF253, LINC00663, PBX4, ZNF101, LPAR2, GMIP, ATP13A1, ZNF121, ZNF788P, SPIN4, TMEM221, CECR7, DOCK6, ZNF560, SPC24, TXLNB, COL5A3, LRRC14B,
PROKR1, SLC9A3-OT1, MIR4456, EXOC3-AS1, EXOC3, SLC9A3, FAM95C, ZNF443, TEAD1, SBF1, ZNF93, MR1, MYO9B, ZNF878, ING5, DTYMK, LOC440040, PLEKHG4B, PDCD6, AHRR, ZNF292, ZNF486, ALDH1B1, IGFBPL1, FAM201A,
LGALS7, FUT2BP, DCDC2, GABRD, TMEM52, CALML6, TPPP, GNB1, ZNF430, ZNF708, ZNF90, MIR1270, AFAP1L2, SYTL5, SLC25A51, ANKRD18A, PGR, CNIH3, FUT2, NADK, ZNF431, ZNF714, ZNF738, ZNF626, ZNF85,
DHRS4, ZNF844, PRDM7, GATAD2A, VPS13D, CCDC66, DHRS4L2, CCDC127, SDHA, MARCHF4, URAHP, GAS8-AS1, DRC4, ONECUT3, ZNF317, PNPLA4, MZT2B, SLC35D4, RCL1, DBNDD1, LOC100131655, LDLR, ZNF236, OR11H1, MIR554,
CGN, ZNF687, PI4KB, RFX5, TIPE2, TNFAIP8L2-SCNM1, SEMA6C, VPS72, SCNM1, LYSMD1, TMOD4, PSMD4, PIP5K1A, ARK2N, CBLN2, HDHD2, CFAP74, SPATA45, LINC00908, RRAGA, SNORD58A, SNORD58C, SNORD58B, RPL17, MIR1539,
C18orf32, RPL17-C18orf32, SELENBP1, FAM74A1, CNTNAP3, GALR1, KRT85, ACAA2, SCARNA17, SNAPC3, RPTN, S100A10, TCHHL1, S100A11, POGZ, LINGO4, C2CD4D, THEM5, THEM4, LOC100132111, RIIAD1, OAZ3, CELF3, ELMO1, ELOA3BP,
ELOA2, ELOA3DP, ELOA3P, SCARNA8, MIR4743, IER3IP1, OTUD7B, MTMR11, SF3B4, SV2A, BOLA1, H2BC21, H2AC21, H2AC20, MIR4529, ANXA9, CDC42SE1, BNIPL, C1orf56, MLLT11, MINDY1, PLEKHO1, GABPB2, RPS6, PLIN2,
NELL1, PRPF3, MCL1, ECM1, ADAMTSL4, FALEC, MIR4257, TARS2, MIR4744, CTSS, ENSA, CTSK, GOLPH3L, LTAP1, RPS27, SLC39A1, RAB13, JTB, CRTC2, CREB3L4, CFAP141, MIR190B, MIR3152, TCHH, FLG,
TUFT1, NCOA7, MRPL9, SLCO3A1, HAUS6, ZBTB7C, CNTNAP3B, WLS, CIART, CERS2, C1orf54, ANP32E, CA14, APH1A, ZNF516, ODF4, SMAD7, LIPG, RPRD2, HORMAD1, CER1, PRSS3P2, CHTOP, S100A13, S100A14,
S100A16, S100A1, S100A5, S100A6, ILF2, NPR1, S100A4, S100A3, S100A2, CD1C, CD1A, MIR548AV, TRAK1, LOC646268, SMARCA4, HAX1, DENND4B, ETV3, CYCSP52, ETV3L, TPM3, SLC27A3, GATAD2B, IL6R, INSRR,
SH2D2A, CRABP2, MRPL24, METTL25B, ISG20L2, HDGF, PRCC, FCRL4, ARK2C, HRNR, CRNN, FLG2, PSMB4, TUBA3E, TDRKH, SPRR2G, SPRR2F, SPRR2C, LELP1, PRR9, CST9L, LINC01235, GNG12-AS1, DENND4C, SETDB1,
PRUNE1, VPS45, H2BC20P, LCE2D, LCE3A, LOC339298, MPDZ, S100A7, S100A7P3, S100A7A, S100A8, LORICRIN, OR10K2, PGLYRP3, ZDHHC11, CDC73, S100A12, PGLYRP4, CD1B, PLPP6, NES, BCAN, AQP10, ATP8B2, UBAP2L,
MIR765, LRRC71, FCRL1, FCRL2, FCRL3, CD5L, ARHGEF11, NUP210L, FCRL5, PSIP1, SHB, LCE5A, CRCT1, ACER2, SPRR3, SPRR4, SPRR1A, LCE6A, SMCP, IVL, SNX27, LCE1B, LCE1A, SPRR1B, SPRR2E,
SPRR2D, SPRR2A, SPRR2B, CFAP53, CXXC1, MBD1, TPH2, ZDHHC21, LOC728554, LCE4A, PIAS2, LCE2A, SMAD2, LCE1F, KPRP, MRPS21, AGAP1, OR6K6, OR6N2, CDC37L1, OR6N1, OR6K2, SNAPIN, OR10T2, OR10R2,
OR10K1, OR10Z1, OR10X1, OR6P1, CD1E, CD1D, MIR9-1HG, MIR9-1, TTC24, NAXE, GPATCH4, HAPLN2, BGLAP, NTRK1, PEAR1, FAM161A, CCT4, RHBG, TSACC, PAQR6, VHLL, SMG5, GLMP, TMEM79, RORC,
MIR5192, MIR4320, LOC389705, INSL4, TTC39B, GLIS3-AS1, ST8SIA5, RLN2, LINC00583, TMEM17, SLC35E2A, MNDA, OR6K3, CCT3, CHRNB2, PMF1, PMF1-BGLAP, MEF2D, IQGAP3, KLF8, LCE2B, SNORA70B, AHSA2P, CFAP36, B3GNT2,
SPTA1, TYRP1, SKA1, DYM, RAB1A, SLC1A4, MRPS14, MIR101-2, CCDC171, GRM8, MIR557, SMYD1, FABP1, MIR4780, VCX3A, LGALSL, MIR4434, LOC339807, MSL3, HCCS, THNSL2, TPD52L3, UHRF2, RANBP6, MLANA,
MIR4665, IL33, INSL6, LOC1720, TCF4, LCE2C, KRTCAP2, MIR92B, MUC1, THBS3, MTX1, TRIM46, PMVK, CKS1B, MIR4258, LINC01242, PYGO2, PBXIP1, SHC1, ZBTB7B, ADAM15, DCST1, EFNA4, EFNA3, LOC100505666,
SPATA6L, SHE, UBE2Q1, DCST2, MIR3682, CD274, TDRD10, KRCC1, FOXI3, XPO1, ERMP1, PPP4R3B, CREG1, KATNAL2, DEMA1, LOC339803, SANBR, PEX13, LOC100132215, OTX1, MIR217, MIR216B, MIR216A, FBXO48, MPC2,
LOC400958, CEP68, TIPRL, ANKRD36BP1, SFT2D2, LOC644838, ETAA1, C1D, RGS4, RGS5, LOC100505918, XCL2, XCL1, MEIS1-AS3, SERTAD2, AMELX, TMSB10, SDHC, CFAP126, MPZ, BRD10, AIM2, IFI16, ZNF281, ODR4,
TPR, PRG4, OCLM, PTGS2, PNPT1, PYHIN1, CTAGE6, DDX59, EFNA1, LENEP, LOC400736, FLAD1, GPR75, ADAR, MDH1, SLC25A44, SEMA4A, MIR4770, SPMIP9, EIF2AK3, RPIA, CDH7, EEF1DP3, SSR2, MAEL,
POGK, ILDR2, TADA1, EDEM3, RIC1, ASCL5, ZBED6, LCE3E, IVNS1ABP, GS1-279B7.1, CYB5R1, ADORA1, ADIPOR1, RABIF, TMEM183A, BTG2, BTG2-DT, PRORSD1P, KLHL12, SNORA77, LAX1, LINC00260, CHIT1, CHI3L1, ZC3H11A,
FMOD, RNF2, TRMT1L, PELI1, ANXA2R, LOC100132356, OPTC, PRELP, PAIP1, REL-DT, REL, PAPOLG, PUS10, PDCD1LG2, LOC153684, PLEK, DBIL5P2, TSEN15, PCAT6, MGAT4EP, APLF, ADCY10, RCSD1, CACYBP, LMTK1,
NUF2, HSD17B7, CNRIP1, PNO1, MIR556, C1orf226, SPATA46, UHMK1, TBX19, FCRLB, DUSP12, MIR4654, MIR4778, AFTPH, KPLCE, CCDC190, FCRLA, IER5, RPL31P11, NIT1, KLHDC9, B4GALT3, PFDN2, UFC1, ARHGAP30,
USF1, NECTIN4, DEDD, USP21, PPOX, TSTD1, FCER1G, TOMM40L, MIR5187, APOA2, ADAMTS4, NDUFS2, NR1I3, PCP4L1, FUNDC2P2, SELENOP, OR10J3, OR10J1, CADM3-AS1, ACKR1, CADM3, LINC01133, DUSP23, CFAP45, CRP,
VSIG8, CCNQP1, LINC01699, ACTR2, RUSC1-AS1, LINC00628, RUSC1, CLK2, ENTREP3, SCAMP3, FDPS, PDC, MIR555, SNRPE, ZNF14, KSR2, UGP2, RPL23AP32, EPHA3, GBA1, RAB11FIP5, KIF14, SCARNA4, DPM3, SLC50A1,
SNORA80E, RXFP4, RIT1, ERLEC1, KHDC4, ARHGEF2, ASB3, OR6Y1, FMO9P, RAB25, LAMTOR2, USP34, MEX3A, UBQLN4, STYXL2, GPA33, SPATA31A6, PRKCZ, RPS27A, KIF21B, CACNA1S, INAVA, TMEM9, GPR25, HMGCS1,
CCL28, TMEM267, NIM1K, LOC148709, MYOG, KDM5B, RGS18, ATP2B4, ZNF737, LOC648987, CAMSAP2, C5orf34, CCDC88A, ATP1B1, CD8A, DPT, LOC100505795, CLHC1, PUM3, VLDLR, KCNV2, LOC440700, IGFN1, BCL11A, MIR4432,
ANKRD36BP2, PKP1, EFEMP1, SHCBP1L, SMG7, SMG7-AS1, NCF2, APOBEC4, ARPC5, MIR3658, VLDLR-AS1, LURAP1L, RGS8, COLGALT2, GPR161, LINC00626, PTPN7, GPR37L1, NNT, DNAAF10, ARL8A, PPP3R1, SH2D1B, OLFML2B, LAD1,
C1orf21, TRABD2A, SLAMF7, ITLN1, LY9, ITLN2, DMAC1, F11R, SUCLG1, CCDC152, LOC90784, OR10J5, APCS, LBX2, PCGF1, TLX2, LBX2-AS1, WBP1, AUP1, MTHFD2, DQX1, MOGS, TTC31, LOXL3, CCDC142,
MRPL53, DOK1, HTRA2, KCNJ10, PIGM, INO80B-WBP1, INO80B, ATP1A2, DCAF8, SUMO1P3, PEA15, TAGLN2, FCRL6, IGSF9, CASQ1, NHLH1, LINC00862, SCML1, RBBP7, TXLNG, CA5B, INE2, ZRSR2, MDM4, DGUOK,
TET3, MOB1A, BOLA3-DT, RPGR, MID1IP1, PPP1R2C, MALT1, MAGEH1, MIR4536-1, FOXR2, USP51, PKLR, HCN3, SOX13, LINC00303, PLA2G4A, ARNT, KISS1, GOLT1A, ETNK2, REN, ASH1L-AS1, POU5F1P4, CD247, PAGE3,
PAGE5, PAGE2, VCF2, ALAS2, GBA1LP, EMX1, SPR, SFXN5, FAM78B, MIR921, CCT7, SMYD5, NOTO, PRADC1, LCE1C, SYT11, PRAMEF15, PRAMEF9, PRAMEF14, GON4L, KCNN3, CHAC2, GPR75-ASB3, FBXO41, STAMBP,
C2orf78, DUSP11, ACTG2, TPRKB, LMNA, COMMD1, UBE2T, NAT8B, PTPRVP, POU2F1, LGR6, MTIF2, EHBP1, ADAMTSL1, ZXDB, PHLDA3, PSME4, ANAPC1P1, GHR, LRRTM1, ZBTB35, TMCO1, LMX1A, TNNT2, RNASEL,
ZNF648, RLN1, DHX9, GEMIN8, MOSPD2, FANCB, LINC01203, RGL1, MPHOSPH10, PAIP2B, LOC284648, SLC1A1, RGS16, NCSTN, UAP1, MIR214, DNM3OS, MIR3120, MIR199A2, MEIS1, MIR4735, CHMP3, PIGC, KDM3A, TNFSF4,
TNNI1, TNFSF18, PRDX6, MIR5000, VAMP4, MYOC, METTL13, SLAMF6, PIK3C2B, DCTN1, DCTN1-AS1, C2orf81, WDR54, RTKN, CD84, FCER1A, LOC730159, MAT2A, LOC100630918, GGCX, ANKRD45, SLC4A5, HK2, M1AP, SEMA4F,
PEX19, IGSF8, KCNJ9, SNHG28, SLAMF8, MIR548AX, S100G, AP1S2, CA5BP1, BMX, SELE, KLHL20, SLC66A2, OTC, BOLA3, TXNL4A, HSBP1L1, MPC1L, MED14, ATP6AP2, CXorf38, NYX, RRAGB, MAOB, MAOA,
STX6, CYP26B1, MYBPH, PAGE2B, PFKFB1, SNORA11, TRO, ZNF638, S100A9, ATF6, MIR5191, SPIN2A, MIR3121, RPS10P7, TMEM81, EGR4, RBBP5, NAT8, ALMS1, GCFC2, CNTLN, FLJ23867, ZXDA, MIR4436A, PPFIA4,
VPS54, LINC00309, TMCC2, ASH1L, MRPS30, RGSL1, LINC00272, GLUL, EGFL6, TRAPPC2, RAB9A, FAM9C, ATXN3L, GS1-600G8.3, TEDDM1, LAMC1, MPZL1, KCMF1, COPA, TOR1AIP2, MSTO1, FASLG, SUCO, TOP1P1, C1orf105,
DSTYK, CFH, LHX4-AS1, FANCL, FMO2, FMO6P, LINC00102, CD99, CD99P1, DNAH6, RNF103, SLAMF1, MIR4779, TGOLN2, LOC284950, POLR1A, CAPG, VAMP5, VAMP8, SH2D6, TMEM150A, C2orf68, RNF181, USP39, ATOH8,
SFTPB, GNLY, SNORD47, SNORD44, SNORD81, SNORD80, ZBTB37, GAS5, SNORD77, SNORD74, SNORD75, SNORD78, SNORD79, SNORD76, GAS5-AS1, GORAB, METTL18, CENPL, RAI2, MIR4768, SYAP1, GRPR, YY1AP1, CLTRN, ACE2,
LRRN2, DDX3X, GPR34, HMCN1, MTRNR2L10, MAGED2, APEX2, ITIH6, RASAL2-AS1, INTS3, MRPL35, NR5A2, SHISA4, UBQLN2, CNTN2, PPP1R12B, RNPEP, ACBD6, CD8B, CEP350, TOR3A, SNORD94, PTCD3, LEMD1-AS1, CDK18,
LOC284578, NUAK2, SLC45A3, ELK4, SLC60A1, NUCKS1, RGS21, GLRA2, TCEANC, OFD1, TMSB4X, FAM9A, FAM9B, DCAF6, VCX3B, NUTM2G, NPL, EVA1A, ELF3, LOC284581, RAB29, SLC41A1, MIR1295A, MIR1295B, FMO3,
ELMOD3, ST3GAL5, SLC9C2, PRRX1, ZBED1, DHRSX, GNL3L, VANGL2, FIRRM, SCYL3, DARS2, PRRC2C, NHS, REPS2, SELL, VEGFD, ASB11, PIGA, RC3H1, TLR7, TSPAN7, LOC100132831, GPR82, RBFA, SEC16B,
KIRREL1, TIMM17A, FGF10, MIR1231, SPIN2B, IPO9, SLC19A2, SNRPG, SNRNP27, CCDC181, BLZF1, RGS13, NFU1, LOC100133920, MTG1, RGS1, QSOX1, FAM20B, UNC5C, CCDC85A, MIR135B, IMMT, KLHDC8A, SAXO1, RTN4,
PARD6G-AS1, RXRG, ALDH9A1, BRINP3, LAMC2, LCE3D, LINC01630, MEX3C, CLEC4F, FIGLA, ANKRD53, VAX2, OR7E91P, TEX261, OR2T10, KCNT2, OR2T11, TGFA, LOC100288814, VRK2, SLC26A9, FMO4, PM20D1, FMO1, ASMT,
AKAP17A, LINC01142, RETSAT, ASMTL, P2RY8, IL3RA, CSF2RA, MIR3690, CRLF2, ASMTL-AS1, SLC25A6, SERPINC1, SLAMF9, TSR2, FGD1, CD207, CTPS2, AK3, PCBP1-AS1, PCBP1, LINC01816, C2orf42, DMRT2, DYSF, WNK3,
TIMCC, LOC730102, TEX35, GTPBP6, PLCXD1, MIR4424, LINC00685, PPP2R3B, C1orf220, SPIN3, UQCRBP1, F5, GKN2, BMP10, TOR1AIP1, MXD1, ASPRV1, RGS2, CCBE1, MIR3126, PCYOX1, SHISA6, TIA1, ANGPTL1, TPTE,
NPHS2, LEMD1, ADNP2, DMRT3, NAGK, SCARNA3, HSPA6, SLC24A2, MRO, DDR2, GMCL1, ATP6V1B1, LOC100506023, RUMY1, NTMT2, MIR3119-1, MIR3119-2, EXOC6B, POLE4, MIR488, RFX3, ARSH, CTIF, CACNA1E, USP9X,
FCGR2A, FAM120C, RALGPS2, LMOD1, FAAH2, NAV1, ALMS1P1, ANTXR1, GFPT1, LRRC52, MGST3, NOS1AP, DMRT1, GPM6B, PARD6G, SNORA36C, AVPR1B, LINC01281, NFIB, CD244, MAPK4, PBX1, SPRED2, ARSL, ARSD,
KIAA1614, GLRX2, PPP1R15B, HCN1, WDPCP, SHOX, LOXHD1, MCEE, MIR651, LOC400794, TRIM49, ANOS1, NMNAT2, LINC01347, FAM163A, TCF7L1, MIR1278, ANXA4, GPR52, AAK1, GPR143, LOC389906, LINC01122, RO60, LBR,
CTAGE15, LHCGR, STON1, FOXN2, SELP, SRGAP2, RASAL2, GKN1, IL24, FCAMR, FCMR, PIGR, FREM1, LHX4, SSX5, DNM3, ANKRD20A4P, STK32B, PPP1R21, MIRLET7F2, MIR98

Gene set: EBC1
A immortal human cell line cell that has the characteristics: Human lung squamous cell carcinoma cell line. TKG0481(Deposited from Tohoku Univ.). (Cell Line Ontology, CLO_0050039)
